# DNA replication preinitiation complex assembly

Organism: Aspergillus nidulans FGSC A4
Source: Gene Ontology annotations
Aspect: biological process
Evidence codes: IEA electronic annotation

The aggregation, arrangement and bonding together of a set of components to form the DNA replication preinitiation complex, a protein-DNA complex that is assembled at DNA replication origins as part of initiation of DNA replication. The complex consists of proteins that initiate the DNA binding, melt the helix and enable helicase activity.

Genes annotated directly (1):
- sld2 (protein sld2): involved in, IEA

Further genes annotated to more specific terms (2):
ANIA_00872, ANIA_03450

Identifier: GO:0071163
Synonyms: DNA replication preinitiation complex formation; pre-IC complex assembly
Parent terms: is a cell cycle process; is a protein-DNA complex assembly; part of nuclear DNA replication
Child terms with annotated genes: mitotic DNA replication preinitiation complex assembly (3)
